Gene set: GOBP_CELLULAR_RESPONSE_TO_PARATHYROID_HORMONE_STIMULUS
Species: Homo sapiens
Database: MSigDB 2026.2.Hs, GO biological process
Description: cellular response to parathyroid hormone stimulus
Exact source: GO:0071374

Members (8):
FGF23, FOS, KAT2B, MEF2C, PHEX, SLC34A1, SOST, SP7
